# ZNF747 (zinc finger protein 747)

Organism: Homo sapiens
Source: ChEA3 tissue library, lymphatic
Content: genes co-expressed with the factor in samples of this tissue

Co-expressed genes (300):
RPL13P6, RPL23AP55, RPL13P4, RPL21P136, MARK2P9, DPRXP4, HSD3BP4, SNRPCP4, MTND5P25, RPL12P21, NDUFB4P3, RP11-568G11.5, FMO8P, RP11-769N21.2, KRT8P23, RP11-365D9.1, RP11-382D8.3, RP11-101B14.4, AL590762.10, RP11-55K22.2, RP11-330M2.3, TRBV7-5, RP11-330L19.2, VN1R65P, ATP5PBP1,
RPL7P17, IGKV7-3, CLEC4GP1, CTD-2218G20.1, RP11-611O2.2, RP11-17P16.2, RAD51AP1P1, RP11-101B14.1, RP4-800M22.2, AC073476.1, RP11-349G13.1, AMD1P3, COX6CP17, AC125238.2, MTCO3P44, SLC10A2, RP11-1060J15.3, RP11-820K3.4, MTND2P19, RP11-269G24.7, RP11-326A13.3, CTB-179I1.2, AC069542.1, TXNL4B, KCNJ9,
FCF1P7, RP11-597M17.3, RP3-425P12.4, CTD-2083E4.5, SMR3B, BNIP5, RP11-568K15.2, TRBV18, RPS15AP16, COX6B1P5, LRRC72, MTCO3P23, POLHP1, FBXO28, RPS3AP12, AP1B1P1, RBAK-RBAKDN, AC008759.1, RP11-136I13.2, DDX11L8, GOLGA2P4, FNDC7, C16orf95, ZPLD1, CR1L,
RP3-366N23.4, C4orf17, RP11-173A6.2, RP11-506B6.7, TRAJ35, RP11-330C7.4, OR4D10, PLET1, MTCO1P4, CTD-2501B8.1, RP11-113K21.1, CTD-2613O8.1, NT5CP1, DYNLL1P2, ANKRD31, IGHV1OR16-3, BCLAF1P1, RP11-541E12.1, DCLK3, CDCA4P1, RP11-662B19.1, RPS27P16, FGFBP3, BOLA2P2, RPL23AP23,
QRFP, IL1RN, NEFM, B3GNT4, RP11-231N9.1, FAF2P1, TUBB3P1, RP11-10D7.5, RP11-677N16.1, RP11-170N16.2, WFIKKN2, RPL23AP51, AC079781.7, RP11-405L18.4, MTCO1P6, RPL35AP23, DPY19L2P5, AC007919.19, RSL24D1P11, HNRNPA1P35, PCDHGB9P, CROCCP5, RP11-162G10.1, TRAJ29, ALX4,
C7orf25, RP11-576N17.3, RP1-128O3.5, OPN1LW, MAGOH3P, NT5C1B-RDH14, ZMYND19P1, MTND5P33, ANGPTL7, RP11-299J3.6, TACR1, GJB7, IGBP1P1, DIO1, SPATA32, ANKRD30BP1, RP11-292B8.2, IGHV5-78, SLC25A6P3, TRAJ21, TEX26, DUXAP7, NUTM1, GAPDHP59, RP11-18B3.2,
RP11-665C16.1, MTND1P11, MTND4LP7, ARB2BP, TRAJ46, HMGB1P20, RP11-1174L13.2, YBX1P8, IGHJ3, RP4-744I24.4, ZNF17, OR2D3, ELOCP19, AL022345.7, OR7A5, TRAJ37, RP11-317B17.4, AC005154.8, GDF5-AS1, AOC2, RP11-587D21.1, PDLIM1P4, FTLP6, NPM1P26, IGKV3D-7,
VSTM2A, RP11-307O1.1, EREG, CEACAMP3, TRAJ32, IGKV3OR2-268, RP11-289A15.1, IGLV3-16, REDIC1, TRAJ2, DEFB132, FAM9A, ZNF174, DDX11L5, RP11-231P20.6, BANF1P1, COQ10BP2, CH17-224D4.2, RPS16P5, RIBC1, YRDCP1, CCL28, DNAJC19P5, AC074338.4, RP11-766H1.1,
OVCH1, RPL5P30, AC073072.1, RP11-271C24.3, SOX8, MMP19, HECW1, KCTD9P4, PROX2, TPM3P7, RP11-1277A3.2, NT5CP2, SSX6P, RPL23AP30, PPP1R26P1, DSC1, AC011933.2, EIF3EP2, RPS20P4, PDZD9, CLLU1, ZNF775, RP11-430L17.1, RP11-479I16.2, RP11-177N22.2,
IGHV6-1, RP11-320P11.1, MAP2K1, BTBD18, TRBJ2-2, HMGB1P44, IQUB, FRG2C, DHRS13, VPS26BP1, IGKV3-20, CLEC2A, RCVRN, DRC3, MRPL53P1, TRAV38-2DV8, ZNF736P9Y, CREG1, LRRC37A5P, MMP9, IQCC, RP1-261D10.1, FCF1P2, WDCP, LA16C-431H6.6,
RP5-966M1.7, OR7E93P, RPL39P31, RP11-649E7.8, FABP2, AC011530.4, WFDC8, RP13-580B18.1, IGKV6D-41, AC013444.1, GLYATL1P2, RP13-198D9.4, RP11-389O22.5, ACTL11P, NEURL1, RP11-358L22.2, AC005086.1, CASKP1, RP13-15M17.1, ZNF446, ZNF256, RPL35P3, GS1-259H13.7, ALOX12B, RP11-288K12.1,
WDR70, SLC17A7, PRDX3P1, RNF138P1, RP11-413E1.2, RP3-425C14.6, AC007908.1, KCNRG, HNRNPA1P50, FPR3, SHISA6, C15orf62, CNTN2, RP1-152L7.9, AP001052.1, RP11-255E6.5, AC016549.1, RP11-548K12.1, AC007899.3, DLX5, FABP7, CXorf65, RP11-640N20.6, IGKV6D-21, CSNK1A1P3
